Organism: Canis lupus familiaris
Source: Gene Ontology annotations
Aspect: biological process
Evidence codes: IEA electronic annotation

Genes annotated directly (2):
- GPD1L: involved in, IEA
- GPD1: involved in, IEA

GO term: glycerol-3-phosphate catabolic process
The chemical reactions and pathways resulting in the breakdown of glycerol-3-phosphate, a phosphoric monoester of glycerol.
Identifier: GO:0046168
Synonyms: glycerol-3-phosphate breakdown; glycerol-3-phosphate catabolism; glycerol-3-phosphate degradation
Parent terms: is a glycerol-3-phosphate metabolic process; is a organophosphate catabolic process; is a carbohydrate derivative catabolic process
